# sphingosine-1-phosphate phosphatase activity (GO:0042392)

Organism: Mus musculus
Source: miEAA, GO Annotations indirect mature

microRNAs (27):
mmu-miR-129-1-3p mmu-miR-129-2-3p mmu-miR-149-5p mmu-miR-16-5p mmu-miR-17-5p mmu-miR-181a-5p mmu-miR-181b-5p mmu-miR-181c-5p mmu-miR-181d-5p mmu-miR-1896 mmu-miR-1953 mmu-miR-19b-3p mmu-miR-26a-5p mmu-miR-297a-5p mmu-miR-3064-5p mmu-miR-3085-3p mmu-miR-3087-3p mmu-miR-3100-5p mmu-miR-335-3p mmu-miR-340-5p mmu-miR-3470b mmu-miR-34b-5p mmu-miR-450b-3p mmu-miR-5101 mmu-miR-582-5p
mmu-miR-709 mmu-miR-758-3p
